abnormal cell division
Xenopus laevis, Xenbase phenotype annotations

Abnormal cell division.

Identifier: XPO:0131703

Genes whose perturbation gives this phenotype (11):
- barhl1.L (BarH like homeobox 1 L homeolog): morpholino injection PMID:38860486
- evi5.L (ecotropic viral integration site 5 L homeolog): morpholino injection PMID:36605717
- evi5.S (ecotropic viral integration site 5 S homeolog): morpholino injection PMID:36605717
- krasl.L (KRAS proto-oncogene, GTPase like L homeolog): mRNA injection PMID:34111402
- krasl.S (KRAS proto-oncogene, GTPase like S homeolog): mRNA injection PMID:34111402
- myc.L (MYC proto-oncogene, bHLH transcription factor L homeolog): mRNA injection PMID:34111402
- myc.S (MYC proto-oncogene, bHLH transcription factor S homeolog): mRNA injection PMID:34111402
- rhoa.L (ras homolog family member A L homeolog): mRNA injection PMID:34111402
- rhoa.S (ras homolog family member A S homeolog): mRNA injection PMID:34111402
- spry2.L (sprouty RTK signaling antagonist 2 L homeolog): morpholino injection PMID:32792568
- spry2.S (sprouty RTK signaling antagonist 2 S homeolog): morpholino injection PMID:32792568
